Organism: Homo sapiens
Source: Enrichr library Rare Diseases GeneRIF ARCHS4 Predictions
Set type: genes associated with a disease
Resource: https://www.ncbi.nlm.nih.gov/gene/about-generif

Genes (200):
ADAM15, AKT1, ANAPC2, ANKRD52, ANXA9, AP1B1, APH1A, ARFGEF2, ARHGEF11, BAG6, BCAM, BCAS3, BCL9L, BLTP2, CACNG4, CANT1, CCDC71, CDC25B, CENPB, CERS2, CFAP61, CHPF2, CIC, CLPTM1, CLTC,
CLUH, CNOT12, COPG1, CORO1B, CPT1A, CSDE1, CTSS, CTXN3, CUEDC1, DCAF15, DDB1, DIDO1, DLL1, DNAJC5, DVL3, EEF1A2, EIF4G1, ELF4, EPN3, ERF, ESR1, ESYT1, EXOC7, FAM120A, FASN,
FBRS, FLII, FLNB, FOXA1, G6PD, GAA, GAK, GANAB, GATA3, GBF1, GCN1, GNA13, GNB2, GNS, GRB2, GRINA, GSE1, GTF3C1, HDLBP, HMGXB3, HNRNPUL1, HOXC13, IGF2R, IGSF3, IMPDH1,
INPPL1, INTS1, IRAK1, IRS1, ISY1-RAB43, JUP, KDM2A, KDM5C, KRT8, LRP5, LRRC59, LURAP1L, MAF1, MAN1B1, MAP3K3, MARK2, MBTPS1, MCL1, MED13, MED13L, MOGS, MPEG1, MTA2, NACC1, NCOR2,
NHERF1, NIN, NOP9, NTSR2, NUMA1, OGFR, P4HB, PACS1, PAK2, PCBP4, PCDHB8, PCNX3, PGR, PHRF1, PIEZO1, PKM, PLXNB2, PPP4C, PPP6R1, PREX1, PRPF19, PRPF8, PRRC2A, PTPA, PXN,
PYGO2, RAB1B, RAB35, RAB5C, RAD23B, RAI1, RARA, RGL2, RNF169, RNF40, RP11-471G13.2, RP11-958N24.1, RPS6KA4, RXRA, SACK1H, SAPCD2, SART1, SCRIB, SCYL1, SEC16A, SEC24C, SEC61A1, SEMA3C, SEPTIN9, SERPINA6,
SLC26A1, SLC38A12, SLC39A6, SLC39A7, SLC4A2, SLC6A3, SLC9A2, SMARCD2, SMCR8, SMG5, SRCAP, SSH3, STARD10, SULF2, SUPT6H, SURF4, TAOK2, TATDN2, TBC1D9, TBC1D9B, THEM6, TLR8, TMEM127, TMEM132A, TMEM63B,
TNRC18, TPD52L2, TRAF7, TRAPPC10, TREM1, TRIM25, TRIM37, TRPS1, TRRAP, U2AF2, UAP1L1, UBA1, UBE2Z, UPF1, USP19, USP32, VAV2, VPS37C, WWC3, ZBTB42, ZDHHC5, ZDHHC7, ZFP91, ZNF217, ZNF592

Gene set: Prolactinoma familial
